microRNA set: DSP
Species: Homo sapiens
Database: miEAA, NPInter mature

microRNAs (29):
- hsa-miR-106b-3p
- hsa-miR-1183
- hsa-miR-1245a
- hsa-miR-1253
- hsa-miR-186-3p
- hsa-miR-2113
- hsa-miR-2115-3p
- hsa-miR-218-1-3p
- hsa-miR-223-3p
- hsa-miR-3118
- hsa-miR-3133
- hsa-miR-3161
- hsa-miR-367-3p
- hsa-miR-494-3p
- hsa-miR-515-3p
- hsa-miR-516a-3p
- hsa-miR-516b-3p
- hsa-miR-519e-3p
- hsa-miR-521
- hsa-miR-548a-3p
- hsa-miR-548c-3p
- hsa-miR-548e-3p
- hsa-miR-548f-3p
- hsa-miR-548g-3p
- hsa-miR-551b-3p
- hsa-miR-640
- hsa-miR-645
- hsa-miR-7-1-3p
- hsa-miR-7-2-3p
